Organism: Homo sapiens
Source: Gene Ontology annotations
Aspect: biological process
Evidence codes: IBA biological aspect of ancestor; IDA direct assay; IEA electronic annotation; IGI genetic interaction; IMP mutant phenotype; ISS sequence or structural similarity; NAS non-traceable author statement; TAS traceable author statement

Genes annotated directly (316):
- CD33: involved in, TAS PMID:10611343
- TNS2: involved in, IMP PMID:16951145
- LDOC1: involved in, TAS PMID:10403563
- ING1: involved in, TAS PMID:8944021
- SFRP2: involved in, IMP PMID:17848950; IDA PMID:20208569; IEA
- MIR93: acts upstream of, IMP (occurs in stromal cell of endometrium) PMID:26175939
- TENT5B: involved in, IMP PMID:30532005
- TGFB1: involved in, IMP PMID:11158066; IDA PMID:14555988; IDA PMID:15334054
- STK11: involved in, IMP PMID:17216128; IMP PMID:25329316; IEA
- MMRN2: involved in, IDA PMID:22020326; IEA
- KANK2 (KN motif and ankyrin repeat domains 2): involved in, IDA PMID:17476305; IBA
- TAF6: involved in, IDA PMID:15328371
- SULT2B1: involved in, IMP PMID:28575648
- FYRD1: involved in, IMP PMID:17110379
- CDC73: involved in, IDA PMID:16989776
- MIR98: acts upstream of, IDA (occurs in peripheral blood mononuclear cell) PMID:31886314
- SMARCA2: involved in, IDA PMID:14660596
- PBRM1: involved in, IMP PMID:21248752
- VDR: involved in, IDA PMID:16549446
- DDAH1: involved in, IDA (occurs in smooth muscle cell of the pulmonary artery; part of cellular response to hypoxia) PMID:24895913
- BAP1: involved in, TAS PMID:9528852
- HRG (histidine rich glycoprotein): involved in, IDA PMID:14744774
- SLURP1: involved in, IDA PMID:25168896
- MINAR1: involved in, IDA PMID:29329397; IBA
- ZBTB7C: involved in, IDA PMID:9427755
- H2AC4: involved in, IMP PMID:23956221
- BMP2: acts upstream of or within, IDA PMID:9187146 | involved in, IDA PMID:19584291
- MIR15B: involved in, IGI with RNAcentral:URS00003D1AE3_9606, RNAcentral:URS00004BCD9C_9606 (occurs in pituitary gland) PMID:22139073
- CDC6: involved in, TAS PMID:9566895
- BTG4: involved in, TAS PMID:10995567; IEA
- MIR320A: acts upstream of, IDA (occurs in placental villous trophoblast) PMID:31432141
- FOXO4: involved in, IDA PMID:10783894
- CSNK2B: involved in, TAS PMID:19324893
- MAP2K1: involved in, IDA PMID:9765203
- MIR16-1: involved in, IGI with RNAcentral:URS00003D1AE3_9606, RNAcentral:URS00004AD914_9606 (occurs in pituitary gland) PMID:22139073
- FOXP3 (forkhead box P3): involved in, IDA PMID:15652505
- TFAP4: involved in, IMP PMID:18818310
- CTNNB1: involved in, IDA PMID:12970740
- SMAD3: involved in, IMP PMID:14555988; IEA
- DNAJB2: involved in, IGI with UniProtKB:P0DMV8 PMID:9553041; IGI with UniProtKB:P0DMV9 PMID:9553041
- ENPP7: involved in, IDA PMID:12671034
- ECRG4: involved in, ISS (occurs in brain ependyma; occurs in choroid plexus; occurs in neuroepithelial stem cell) PMID:21349154
- APP: involved in, IDA PMID:22944668
- BTG2: involved in, IMP PMID:23236473; TAS PMID:8944033; IBA; IEA
- P3H2: involved in, IDA PMID:19436308
- PTPRU: involved in, IDA PMID:16574648
- PODN: involved in, IDA PMID:15063725
- PTPRJ: involved in, IDA PMID:14709717; IDA PMID:16682945; IEA
- DAB2IP: involved in, IDA PMID:19903888
- MIR892B: involved in, IDA PMID:27573859
- POU1F1: involved in, TAS PMID:9392392
- WNT9A: involved in, IMP PMID:17351820
- ARID2: involved in, IDA PMID:26169693
- F2R: involved in, IDA PMID:10692450
- DIS3L2 (DIS3 like 3'-5' exoribonuclease 2): involved in, IMP PMID:22306653
- IGFBP3: acts upstream of or within, IGI with UniProtKB:P97436 PMID:19258508
- CEBPA: involved in, IDA PMID:14660596; ISS; IEA
- NME1: involved in, TAS PMID:1851158
- TFAP2A (transcription factor AP-2 alpha): involved in, IDA PMID:20607706
- THBS1: involved in, IDA PMID:17596205
- ZNF503: involved in, IDA (occurs in neural cell) PMID:20735826
- TMEM115: involved in, NAS PMID:17973242
- S100A11 (S100 calcium binding protein A11): involved in, TAS PMID:10851017
- STRN: involved in, IMP PMID:18502210
- FABP3: involved in, TAS PMID:7962070
- HMGA1: involved in, IMP PMID:16901784
- RARRES1: involved in, TAS PMID:9270552; IEA
- PDS5B: involved in, IDA PMID:10963680
- COL18A1: involved in, TAS PMID:9008168
- SSTR2: involved in, TAS PMID:9892014; IEA
- WWC3: involved in, IMP PMID:24682284; IEA
- TOB2: involved in, TAS PMID:10602502; IEA
- ING4: involved in, IDA PMID:12750254; IDA PMID:15251430
- GPLD1: involved in, IDA PMID:19135435
- MYOCD: involved in, IDA PMID:18451334
- BTG1: acts upstream of or within, IDA PMID:11420681 | involved in, IDA PMID:1373383; IBA; IEA
- CDKN1B: involved in, IMP PMID:19838216; IEA
- SH2B3 (SH2B adaptor protein 3): involved in, ISS (part of cellular response to interleukin-3; part of cellular response to chemokine); IEA
- DLG5: involved in, TAS PMID:9738934
- CDK6: involved in, TAS PMID:16294322
- FRZB (frizzled related protein): involved in, IDA PMID:20208569; IEA
- IFNLR1: involved in, NAS PMID:12469119
- CDKN3: involved in, TAS PMID:8242750
- MIR9-1: involved in, IDA PMID:25809226
- THAP12: involved in, TAS PMID:9447982
- CLDN19: involved in, IMP (occurs in pigmented epithelial cell) PMID:27593915
- ADAMTS1: involved in, TAS PMID:10438512; IEA
- IL1A: involved in, IDA PMID:3493774
- OPRM1: involved in, TAS PMID:2159143
- HGS: involved in, TAS PMID:9407053
- ZBTB49: involved in, IDA PMID:25245946
- NF2: involved in, IDA PMID:12444102; IMP PMID:17210637; IDA PMID:20178741; IBA
- PHB1: involved in, IMP PMID:18487222
- SOD2: involved in, IMP PMID:16179351
- ST18: involved in, IDA PMID:15489893
- MIR23A: acts upstream of, IDA (occurs in brain microvascular endothelial cell) PMID:29771433
- RERG (RAS like estrogen regulated growth inhibitor): involved in, IDA PMID:11533059
- SMAD6: involved in, IMP PMID:19047146
- DUX4: involved in, IMP PMID:24589735
- IL10: involved in, ISS (occurs in carotid artery segment); IEA
- TMIGD3: involved in, IMP PMID:27886186
- WARS1 (tryptophanyl-tRNA synthetase 1): involved in, TAS PMID:1761529
- TGFB3: involved in, IMP PMID:11158066; IEA
- ATG13: involved in, IDA PMID:21795849; IEA
- RAPGEF2: involved in, IDA PMID:16272156; IEA
- ATG101: involved in, IDA PMID:21795849; IEA
- PPP2R5C (protein phosphatase 2 regulatory subunit B'gamma): involved in, IDA PMID:17245430
- SIRPG: involved in, TAS PMID:9062191
- ULK1: involved in, IDA PMID:21795849
- NTRK1: involved in, IDA PMID:15488758
- MDM4: involved in, TAS PMID:9226370
- WWC1: involved in, IMP PMID:24682284; IEA
- MIR221: involved in, IDA (results in division of adult endothelial progenitor cell) PMID:23333386
- SH3BP4: involved in, IMP PMID:22575674
- ITGA1: involved in, IMP PMID:15592458
- PLPP1: involved in, NAS PMID:9468526
- CXCL1: involved in, TAS PMID:9551928
- IFITM1: involved in, IMP PMID:20838853; TAS PMID:7559564
- BMP5: involved in, IDA PMID:19584291
- NIBAN2: involved in, IDA PMID:14602737; IDA PMID:17569660; IDA PMID:20032057; IDA PMID:20179190
- MIR335: involved in, IDA PMID:28795314
- ABI1: involved in, TAS PMID:9010225
- TSC1: involved in, IMP PMID:10915759; IBA
- PTPN2: involved in, IMP PMID:15592458
- DLC1: involved in, IDA PMID:12545165; IDA PMID:17932950
- NOTCH1: involved in, IDA PMID:20616313; ISS (occurs in aortic valve; part of aortic valve morphogenesis); ISS (occurs in pulmonary valve; part of pulmonary valve morphogenesis; occurs in aortic valve leaflet; part of aortic valve morphogenesis); IEA
- DNAJA3: involved in, IDA PMID:11719219
- ADGRG1: involved in, IDA PMID:16757564
- MIR15A: involved in, IGI with RNAcentral:URS00004AD914_9606, RNAcentral:URS00004BCD9C_9606 (occurs in pituitary gland) PMID:22139073
- NUDT6: involved in, IDA (occurs in pituitary gland cell) PMID:11266510
- P3H3 (prolyl 3-hydroxylase 3): involved in, IDA PMID:19436308
- P3H1: involved in, NAS PMID:10951563
- ADGRB1: involved in, TAS PMID:7531056
- BTG3: involved in, TAS PMID:9632145; IEA
- TESC: involved in, IMP PMID:17717601
- MIR138-1: involved in, IDA PMID:21079996; IDA PMID:24171926
- ZNF777: involved in, IMP PMID:25560148
- PINX1: involved in, NAS PMID:11003615
- ADARB1: involved in, IDA PMID:18178553
- CGRRF1: involved in, TAS PMID:8968090
- CCN6: acts upstream of or within, IDA PMID:12082632
- DRC4: involved in, TAS PMID:9790751
- CDKN2A: involved in, IDA PMID:15149599; IMP PMID:16243918; IMP PMID:16901784; IMP PMID:7603984; 3 more
- CER1: involved in, ISS PMID:10049596
- CYP27B1: involved in, IDA PMID:16549446
- PTPN6: involved in, NAS PMID:10497187
- NUPR2 (nuclear protein 2, transcriptional regulator): involved in, IDA PMID:25899918; IBA
- WDR6: involved in, IDA PMID:17216128
- MIR29A: involved in, IDA PMID:24091622; IDA PMID:24130168; IDA PMID:24209632; IDA PMID:25171863
- SSTR3: involved in, TAS PMID:8961277; IEA
- MIR204: involved in, IDA PMID:28280358
- CHERP: acts upstream of or within, IDA PMID:10794731
- MIR711: involved in, IMP PMID:26735582
- MIR486-1: acts upstream of, IDA PMID:24778011
- PTK2B: involved in, IMP PMID:15050747
- VHL: involved in, IDA PMID:23338840; IMP PMID:23338840; TAS PMID:7660130
- RAF1: involved in, IDA PMID:9765203
- MIR378A: acts upstream of, IDA (occurs in intestinal epithelial cell) PMID:31824476
- TENM1: involved in, TAS PMID:10556288
- NMI: involved in, IMP PMID:29350881
- TES: involved in, IMP PMID:11420696
- IAPP: involved in, IDA PMID:22944668
- CNOT7: involved in, IDA PMID:19276069
- TMEM196: involved in, IMP PMID:26056045
- DELEC1: involved in, TAS PMID:10612805
- LYN: involved in, IMP PMID:14726379
- TBX5: involved in, IDA PMID:11161571; IDA PMID:12237100
- CDKN2B: involved in, IMP PMID:17553787; IBA
- MIR34C (microRNA 34c): acts upstream of, IDA PMID:24778011
- ALDH1A2: involved in, IDA PMID:16166285
- NACC2: involved in, IDA PMID:22926524
- CDKN2D: involved in, IDA PMID:10208428
- TP73: involved in, IMP PMID:12730672
- COPS8: involved in, IMP PMID:23689509
- HSPA1B: involved in, IMP PMID:9553041; IEA
- CTBP2: involved in, TAS PMID:9479502
- CDH13: involved in, IDA PMID:10737605
- CBFA2T3: involved in, IDA PMID:23840896
- CCL23: involved in, TAS PMID:9104803
- SST: involved in, TAS PMID:9886848
- FABP6: involved in, TAS PMID:9250612
- IGFBP6: involved in, TAS PMID:7539002
- MIR133B: involved in, IDA PMID:24714873
- RBM5: involved in, TAS PMID:18951082
- WWC2: involved in, IMP PMID:24682284; IEA
- DHRS2: involved in, NAS PMID:1847869
- MIR149: acts upstream of, IMP PMID:33102210
- ADORA3: involved in, IMP PMID:27886186
- ATF5: involved in, IDA PMID:22528486
- BMPR2: involved in, ISS (part of semi-lunar valve development); IEA
- PKD2: involved in, NAS PMID:18664456
- CDK10: involved in, TAS PMID:8208557
- UMOD: involved in, TAS PMID:2409603
- ADRA1A (adrenoceptor alpha 1A): involved in, TAS PMID:10860850
- ZNF268: involved in, IMP PMID:22235304; IMP PMID:23946776
- DLEC1 (DLEC1 cilia and flagella associated protein): involved in, TAS PMID:10213508; IEA
- PTHLH: involved in, TAS PMID:8058749
- PPM1D: involved in, TAS PMID:9177166
- MIR24-1: involved in, IGI with BCAR1 PMID:28337997
- NGF: involved in, TAS PMID:10362258
- RGCC: involved in, IMP PMID:17146433
- GSDME: involved in, IDA PMID:18223688
- IL6: involved in, TAS PMID:3023045
- SSTR4: involved in, TAS PMID:9892014; IEA
- KLF11: acts upstream of, IDA PMID:21171965 | involved in, TAS PMID:9748269
- IFIT3 (interferon induced protein with tetratricopeptide repeats 3): involved in, IDA PMID:17050680
- DLG3: involved in, NAS PMID:9188857
- SSTR1: involved in, TAS PMID:9886848; IEA
- TMEM127: involved in, IMP PMID:20154675; IEA
- FKTN: involved in, IMP PMID:18808525
- MYO16: involved in, ISS PMID:17029291
- ETS1: involved in, TAS PMID:2187191
- RPS6KA2: involved in, IDA PMID:16878154
- TNFRSF8: involved in, TAS PMID:10192335
- IL1B: involved in, IDA PMID:3493774
- KLF10: involved in, TAS PMID:9748269
- TOB1: involved in, IDA PMID:19276069; IDA PMID:8632892; TAS PMID:8632892; IEA
- CTBP1: involved in, TAS PMID:7479821
- CDKN1A: involved in, IDA PMID:10208428; IDA PMID:15149599; IMP PMID:17553787; IMP PMID:18850004; 1 more
- CGREF1: involved in, TAS PMID:8968090
- TGFB1I1: involved in, TAS PMID:7929412
- PIM2: involved in, IDA PMID:20307683
- ADAMTS8: involved in, TAS PMID:10438512; IEA
- RB1CC1: involved in, IDA PMID:21795849; IEA
- HSPA1A (heat shock protein family A (Hsp70) member 1A): involved in, IMP PMID:9553041; IEA
- PROX1: involved in, IMP PMID:17062673
- IRF1: involved in, TAS PMID:11846974
- SKI: involved in, IDA PMID:11430826
- PML: involved in, IMP PMID:12006491; IEA
- SFRP4: involved in, IMP PMID:14760084; IMP PMID:15705870; IEA
- IFNL1: involved in, IDA PMID:15166220; IDA PMID:15899585
- AVPR2: involved in, IDA PMID:9322919
- NHERF1 (NHERF family PDZ scaffold protein 1): involved in, IDA PMID:20012548; IMP PMID:20736378
- MIR195: involved in, IDA (occurs in stromal cell of endometrium) PMID:24294368
- SCIN: involved in, IMP PMID:11568009
- ATP8A2 (ATPase phospholipid transporting 8A2): involved in, TAS PMID:10551800
- OSM: involved in, TAS PMID:1717982
- ALOX15B: involved in, IDA PMID:11839751; IMP PMID:12704195
- SPEG (striated muscle enriched protein kinase): involved in, TAS PMID:8663449
- TFAP2B: involved in, IDA PMID:20607706
- RNF41: acts upstream of or within, IDA PMID:17145873
- GML (glycosylphosphatidylinositol anchored molecule like): involved in, TAS PMID:8934543
- MIR29C: involved in, IDA PMID:20086245; IDA PMID:24091622; IDA PMID:24130168
- TIAL1: involved in, IMP PMID:33203680
- CIB1: involved in, IMP PMID:21264284
- IFI35: involved in, IMP PMID:29350881
- SFRP5: involved in, IMP PMID:19957335; IEA
- NUP62: involved in, IDA PMID:11013214; IEA
- LMNA: involved in, IMP (part of kidney epithelial cell) PMID:27534416
- MIR449A: involved in, IDA PMID:25487955
- RNF139: involved in, IDA PMID:17016439
- FGFBP1: involved in, TAS PMID:1885605
- RBM38: involved in, IDA PMID:17050675
- NEURL1 (neuralized E3 ubiquitin protein ligase 1): involved in, IDA PMID:20847082
- TGFB2: involved in, IDA PMID:15944186
- IGFBP7: involved in, TAS PMID:8939990
- ACVRL1: involved in, IMP PMID:12453878
- INHBA: involved in, IDA PMID:11948405
- MIR133A1: involved in, IDA PMID:25607810
- MIR29B1: involved in, IDA PMID:19850741; IDA PMID:24091622; IDA PMID:24130168; IDA PMID:25032858; 1 more
- CD200: involved in, ISS (occurs in CD11b-positive dendritic cell)
- PTPN14: involved in, IMP PMID:22948661
- HNF4A: involved in, IMP PMID:18163890
- MIR34B: acts upstream of, IDA PMID:24778011
- MIR218-1: involved in, IDA PMID:27057632
- HRAS: involved in, IDA PMID:9054499
- MIR137 (microRNA 137): involved in, IDA PMID:26989074
- MIR214: involved in, IDA (occurs in endothelial cell of umbilical vein; negatively regulates angiogenesis) PMID:25656649
- IFNK: involved in, NAS PMID:11514542
- PTPRK: involved in, IDA PMID:15899872; IDA PMID:18276111
- PTEN: involved in, IMP PMID:10468583; IMP PMID:17880912; IDA PMID:19057511; IEA
- COL4A3: involved in, TAS PMID:10837460
- PLAAT4: involved in, TAS PMID:9843971
- SPIN4: involved in, IMP PMID:36927955
- AR (androgen receptor): involved in, IMP (has input Delta(1)-dihydrotestosterone) PMID:14521927
- BMP4: acts upstream of or within, IDA PMID:9187146 | involved in, IMP (part of heart morphogenesis) PMID:20702560
- BNIPL: involved in, IDA PMID:12681488
- CCL3L1: involved in, TAS PMID:2271120
- WT1: involved in, IDA PMID:9553041; IDA PMID:9765217; IBA
- ERBB4: involved in, IMP PMID:17120616
- NOX4 (NADPH oxidase 4): involved in, IEA; ISS PMID:10869423
- KAT2B (lysine acetyltransferase 2B): involved in, IDA PMID:8684459
- CLDN3: involved in, IMP (occurs in retinal pigment epithelial cell) PMID:27593915
- FABP7: involved in, TAS PMID:9250612
- MIR21: involved in, IDA PMID:24098708
- TP53I11: involved in, TAS PMID:9305847
- GPNMB: involved in, TAS PMID:7814155
- TP53: acts upstream of, ISS (occurs in epithelial cell of small intestine) PMID:30514107 | involved in, IMP PMID:12730672; IDA PMID:22783376; ISS; IEA
- CXCL8: involved in, TAS PMID:9551928
- ZBTB17: involved in, IDA PMID:19160485
- UTP20: involved in, TAS PMID:9673349
- RBBP4 (RB binding protein 4, chromatin remodeling factor): involved in, TAS PMID:8350924
- SSTR5: involved in, TAS PMID:9892014; IEA
- CTCF: involved in, IMP PMID:28319062
- CDKN2C: involved in, IDA PMID:10208428; IBA; IEA
- NPM1: involved in, IMP PMID:12080348
- EIF2AK2: involved in, TAS PMID:1351683
- APC: involved in, IDA PMID:8521819; IEA
- SFRP1 (secreted frizzled related protein 1): involved in, IDA PMID:10347172; IDA PMID:17443492; IDA PMID:19277043; IDA PMID:20208569
- ITGB1BP1: involved in, IDA PMID:20616313
- WNK2: involved in, IMP PMID:17667937
- MIR26A1: involved in, IDA PMID:18713946; IDA PMID:23389848
- GTPBP4: involved in, IMP PMID:17210637
- CELF1: acts upstream of, ISS (occurs in epithelial cell of small intestine) PMID:30514107
- GLMN: acts upstream of or within, IDA PMID:12604780
- DLL4: involved in, IMP PMID:20616313
- MIR30C2: involved in, IDA PMID:25732226
- IRF6: involved in, IDA PMID:18212048
- ING5: acts upstream of or within, IGI with UniProtKB:Q6PKN7 PMID:21750715 | involved in, IDA PMID:12750254
- TNFRSF9: involved in, TAS PMID:8639902; IEA
- H2AC6: involved in, IMP PMID:23956221
- NCK2: involved in, TAS PMID:9737977
- PRKRA: involved in, TAS PMID:9687506
- INSM1: involved in, IDA PMID:19124461
- KLF4: involved in, TAS PMID:8702718
- AZGP1: involved in, NAS PMID:10462714

Genes annotated directly: involved in, IEA (33):
- RARA (retinoic acid receptor alpha)
- KLF13 (KLF transcription factor 13)
- ADORA2A (adenosine A2a receptor)
- NDRG1 (N-myc downstream regulated 1)
- AXIN2 (axin 2)
- CSK (C-terminal Src kinase)
- DUSP1 (dual specificity phosphatase 1)
- ADORA1 (adenosine A1 receptor)
- CACNB4 (calcium voltage-gated channel auxiliary subunit beta 4)
- CSF1R (colony stimulating factor 1 receptor)
- BMP7 (bone morphogenetic protein 7)
- FEZF2 (FEZ family zinc finger 2)
- PTPN1 (protein tyrosine phosphatase non-receptor type 1)
- SRF (serum response factor)
- BCHE (butyrylcholinesterase)
- EIF2AK1 (eukaryotic translation initiation factor 2 alpha kinase 1)
- GAL (galanin and GMAP prepropeptide)
- GABBR1 (gamma-aminobutyric acid type B receptor subunit 1)
- IL24 (interleukin 24)
- NPPC (natriuretic peptide C)
- DDX20 (DEAD-box helicase 20)
- DHCR24 (24-dehydrocholesterol reductase)
- ETV3 (ETS variant transcription factor 3)
- CTNNBIP1 (catenin beta interacting protein 1)
- FXYD2 (FXYD domain containing ion transport regulator 2)
- RXFP2 (relaxin family peptide receptor 2)
- FEZF1 (FEZ family zinc finger 1)
- IL10RA (interleukin 10 receptor subunit alpha)
- BAK1 (BCL2 antagonist/killer 1)
- PMP22 (peripheral myelin protein 22)
- TNF (tumor necrosis factor)
- SIRT6 (sirtuin 6)
- FGFR2 (fibroblast growth factor receptor 2)

Genes annotated directly: involved in, ISS; IEA (9):
- SMYD2 (SET and MYND domain containing 2)
- NOS3 (nitric oxide synthase 3)
- TP53INP1 (tumor protein p53 inducible nuclear protein 1)
- MYOG (myogenin)
- CHD5 (chromodomain helicase DNA binding protein 5)
- DLL1 (delta like canonical Notch ligand 1)
- EREG (epiregulin)
- CYP1B1 (cytochrome P450 family 1 subfamily B member 1)
- EEF1E1 (eukaryotic translation elongation factor 1 epsilon 1)

Genes annotated directly: involved in, IBA (4):
INCA1, CLMN, NUPR1, SAV1

Genes annotated directly: involved in, ISS (11):
DRD2, GATA3, GPER1, RARG, FTH1, PHF14, JAK2, MAGI2, PDPN, FUZ, TSC2

Shown not to apply (1):
- NTRK1 : involved in, IDA PMID:15488758

Complexes and other annotated entities (4):
- hsa-miR-224-5p: involved in, IDA PMID:27323393
- Hsa-Mir-34-P1_5p (mature (guide)): involved in, IDA PMID:20299489
- Multimerin-2 complex: involved in, IDA PMID:22020326
- ULK1-ATG13-RB1CC1-ATG101 autophagy initiation complex: involved in, IDA PMID:21795849

Further genes annotated to more specific terms (280):
ABCC8, ACE2, ACVR1C, ADIPOQ, AIF1, AIMP1, AKIRIN1, ALOX5, ANG, APLN, APOD, APOE, APOH, APPL2, AQP11, ARG1, ARG2, ASCL2, ATM, ATOH8, ATP5F1A, ATP5IF1, ATRAID, B2M, B4GALT7,
BMPR1B, BRCA2, BTK, BTLA, BTN2A2, CASK, CAV1, CAV2, CCL2, CCL8, CCN3, CD274, CD300A, CDKN1C, CEACAM1, CEBPB, CERS2, CNMD, CNN1, CNTF, CNTFR, CR1, CRP, CRTAM, CTLA4,
CXCR3, DAB2, DICER1, DSC1, DUSP10, E2F1, E2F3, EFEMP2, EMD, ENG, ENPP3, EPHB1, EPPK1, FAP, FBLN1, FBXW7, FCGR2B, FERMT1, FLCN, FLT1, FOXJ1, GATA2, GATA6, GDF2, GDF5,
GDPD2, GHRL, GNRH1, GREM1, GSTP1, HAVCR2, HES1, HLA-DRB1, HLA-E, HLA-G, HMOX1, HPN, IDH2, IFNG, IGFBP5, IHH, IL12A, IL12B, IL26, IL33, IL4I1, IL6R, IL6ST, ISL1, JUND,
KCNK2, KDF1, KDM2B, KLF9, KRIT1, KRT4, LAPTM5, LGALS9, LGALS9B, LGALS9C, LILRB1, LILRB2, LILRB4, LST1, LTA, MAGED1, MARVELD3, MCC, MED1, MED25, MEF2C, MFN2, MIR1-1, MIR10A, MIR125A,
MIR125B1, MIR126, MIR129-1, MIR1298, MIR132, MIR134, MIR140, MIR143, MIR145, MIR146A, MIR152, MIR17HG, MIR181A2, MIR181C, MIR182, MIR185, MIR193A, MIR199A1, MIR199B, MIR200B, MIR205, MIR20A, MIR20B, MIR22, MIR222,
MIR223, MIR2355, MIR30B, MIR30E, MIR329-1, MIR339, MIR342, MIR34A, MIR361, MIR362, MIR410, MIR424, MIR4632, MIR483, MIR487B, MIR492, MIR494, MIR495, MIR497, MIR499A, MIR503, MIR638, MIR665, MIR675, MIR873,
MIR96, MN1, MNDA, MORC3, MSTN, MTSS1, MYC, NDRG4, NEGR1, NELL1, NF1, NFIB, NGFR, NKX3-1, NLRC3, NODAL, NOG, NPR1, NR2F2, OGN, OVOL2, PAK1, PARP10, PAWR, PDCD10,
PDCD1LG2, PDCD4, PDE9A, PER2, PEX2, PHF7, PLA2G2A, PLA2G2D, PLA2G2F, PLA2G5, PLXNB1, PPARD, PPARG, PPARGC1A, PRKAR1A, PRKG1, PRL, PRNP, PTGIR, PTN, PTPN11, PTPRM, RAP1GAP, RBP4, RC3H1,
RGS5, RIPOR2, RNF10, ROBO1, RUNX3, SCG2, SCRIB, SDC4, SF1, SHOC2, SIRT2, SIX5, SLC16A2, SLC4A2, SLC6A4, SMAD7, SNAI2, SOX10, SOX11, SOX9, SPARC, SPINT1, SPN, STAT1, SULF1,
SYNJ2BP, TAFA5, TARM1, TBX3, TFDP1, TGFBR3, TINF2, TMEM131L, TMIGD1, TNFAIP3, TNFRSF13B, TNFRSF14, TNFRSF21, TNMD, TPM1, TREM2, TRIB1, TRIM32, TSC22D1, TSPO, TWSG1, TYROBP, VASH1, VGLL4, VSIG4,
VSIR, VTCN1, WNT5A, XCL1, ZBTB7B

GO term: negative regulation of cell population proliferation
Any process that stops, prevents or reduces the rate or extent of cell proliferation.
Identifier: GO:0008285
Synonyms: down regulation of cell proliferation; down-regulation of cell proliferation; downregulation of cell proliferation
Parent terms: is a regulation of cell population proliferation; is a negative regulation of cellular process
Regulates: negatively regulates cell population proliferation
Child terms with annotated genes: negative regulation of skeletal muscle cell proliferation (4); negative regulation of osteoblast proliferation (12); negative regulation of fibroblast proliferation (22); negative regulation of smooth muscle cell proliferation (67); negative regulation of epithelial cell proliferation (130); negative regulation of cardiac muscle cell proliferation (12); negative regulation of cell proliferation involved in contact inhibition (2); negative regulation of glial cell proliferation (14); negative regulation of fat cell proliferation (9); negative regulation of leukocyte proliferation (76); negative regulation of mesenchymal cell proliferation (6); negative regulation of chorionic trophoblast cell proliferation (2); negative regulation of cell proliferation involved in kidney development (5); negative regulation of chondrocyte proliferation (5); negative regulation of cell proliferation in bone marrow (1); negative regulation of cell proliferation involved in heart morphogenesis (4); negative regulation of neural precursor cell proliferation (17); negative regulation of stem cell proliferation (9); negative regulation of myoblast proliferation (8)
